TG(16:1(9Z)/22:1(13Z)/20:3n6)
Homo sapiens, Harmonizome dataset HMDB Metabolites of Enzymes

Link: http://www.hmdb.ca/metabolites/HMDB48709
Set type: metabolite
Association: protein-metabolite associations by manual literature curation
Measurement: association by literature curation

Genes (34):
- APOA1 (apolipoprotein A1)
- APOA4 (apolipoprotein A4)
- APOA5 (apolipoprotein A5)
- APOB (apolipoprotein B)
- APOC3 (apolipoprotein C3)
- APOE (apolipoprotein E)
- CD36 (CD36 molecule (CD36 blood group))
- CEL (carboxyl ester lipase)
- CES1 (carboxylesterase 1)
- CETP (cholesteryl ester transfer protein)
- CPT1A (carnitine palmitoyltransferase 1A)
- CPT1B (carnitine palmitoyltransferase 1B)
- CPT2 (carnitine palmitoyltransferase 2)
- DGAT1 (diacylglycerol O-acyltransferase 1)
- DGAT2 (diacylglycerol O-acyltransferase 2)
- LIPA (lipase A, lysosomal acid type)
- LIPC (lipase C, hepatic type)
- LIPE (lipase E, hormone sensitive type)
- LIPF (lipase F, gastric type)
- LIPG (lipase G, endothelial type)
- LPL (lipoprotein lipase)
- MGLL (monoglyceride lipase)
- MOGAT1 (monoacylglycerol O-acyltransferase 1)
- MOGAT2 (monoacylglycerol O-acyltransferase 2)
- MOGAT3 (monoacylglycerol O-acyltransferase 3)
- MTTP (microsomal triglyceride transfer protein)
- P4HB (prolyl 4-hydroxylase subunit beta)
- PLB1 (phospholipase B1)
- PNLIP (pancreatic lipase)
- PNLIPRP1 (pancreatic lipase related protein 1)
- PNLIPRP2 (pancreatic lipase related protein 2 (gene/pseudogene))
- PNPLA3 (patatin like domain 3, 1-acylglycerol-3-phosphate O-acyltransferase)
- PNPLA4 (patatin like domain 4, phospholipase and triacylglycerol lipase)
- SLC27A1 (solute carrier family 27 member 1)
